Organism: Homo sapiens
Source: Harmonizome dataset Heiser et al., PNAS, 2011 Cell Line Gene Expression Profiles
Set type: cell line
Association: gene-cell line associations by differential expression of gene across cell lines
Measurement: gene expression by microarray

High expression (1978):
TM4SF19, ADCY8, IL1B, HKDC1, MKRN2, KLRG1, EMX2, AQP9, IL13RA2, SULT1C2, MAGEA10, GREM1, ST8SIA2, RAD52, BEGAIN, BHMT2, RBM6, TLX3, KCNJ8, MARCHF4, MAGEA4, NPR1, DDX43, PTPRN, MAGEB6,
ESM1, IL6, C1QTNF4, LAMA1, ASB5, SLC19A3, SAT2, DAGLB, DAZL, NR0B1, TIMP4, FXR2, BORCS5, KCNAB2, ERCC3, RBPMS2, ZDHHC4, BIVM, RNF216, RAB3B, RAB11FIP2, LACTB, TIGD5, DNER, LIMD1,
FLT4, GNA12, NDUFS3, EDEM1, AP1M1, STK32C, ZNF132, INPP5E, MLLT10, PPP2R5B, ANKDD1A, OGDHL, MEGF11, GNPDA1, GPR173, OXNAD1, CYP26B1, KLHL18, ABCC9, IRAK2, TRAF1, ZIC2, WDFY1, STK10, WDR24,
HOXD4, MRM3, DHPS, CACNA1C, ZNF142, MECP2, PTPN23, CCDC93, NOCT, BHMT, WIPI2, CAPN10, DVL2, ATG7, POLR1F, PKN3, XKR8, RBSN, CKS2, RENBP, EBI3, EOMES, TOMM7, BEST3, SYDE1,
PIK3CD, ACRBP, STK16, ASB6, GPR3, HABP4, TRMT1, EREG, POLR2B, SLC2A3, SQSTM1, PCID2, PBX4, LOXL4, PMS2, CLPX, CC2D1B, ZNF503, CAND2, PROS1, RPAP1, AFAP1, ASB1, AMPH, HSPA12A,
NUDT10, SCO1, FLYWCH1, KRT34, ZNF384, CUTC, MFHAS1, DCLK2, MRPS25, SNAP91, BIN1, AVPR2, KCNA6, KBTBD11, ASPNAT, MTFMT, BRI3, DHX30, HPCAL1, MAGEC1, TRAP1, WDR81, USP31, FARSA, FAM53A,
RPAIN, TNFSF4, FOXK1, DDX55, NOAZFP, PALB2, LTBR, NUP42, TNFRSF1A, ARMCX1, ARL13B, PFAS, PDCD7, ODAD2, ELMOD1, RSL1D1, SNX9, ATP6V1D, EPS15L1, MRPL34, FAM76A, TAFAZZIN, CHCHD4, SIPA1, HLX,
ACO1, TTBK2, TRUB1, CLYBL, SUPV3L1, USPL1, LEF1, TIMM22, PAX8, TBC1D5, RAB3IL1, PKN1, PGPEP1, PHKA1, DOCK3, ZNF436, SLC47A1, SPIN1, SP8, CHST7, UBAC2, ZNF275, GET3, TTL, NDUFA9,
TGDS, GCDH, DHX37, GFPT2, KTI12, IFNA5, SLC6A10P, SOD2, CHERP, CIAO1, L1CAM, MGAT4B, PI4K2A, MRPS5, NPHP3, CD72, ZNF438, ERCC5, IMMT, NDUFA8, MPP1, UAP1L1, VPS18, UBL4A, OLIG2,
GTPBP3, MRPS2, OR13C9, BCS1L, FLNA, FBXO31, NDUFA10, DEFB116, GPR50, RANGRF, ZIC5, TPP2, OR1F1, H2AC6, PRPF8, FAM50A, AFG2B, DDX31, MID1IP1, MACF1, VPS53, ZEB2, CYP4V2, CNOT9, EXOSC2,
LRRC41, PABPC4, GALNT8, WSCD1, PNMA2, FGF7P2, ZMYM1, SPINT4, CDC25A, PHC1, PHB2, ZNF514, TP53BP2, RNPS1, PARS2, TRAK1, TRIM52, TMEM126B, STX4, BICD2, VAMP2, SLC6A8, MRPL44, RTF1, TXNDC11,
PNMA6A, MYOM3, CNIH3, NDUFS5, SMNDC1, ENO2, RAD54L2, HDAC9, GTF2H3, RPUSD2, SHC3, TARS2, YRDC, EMD, OR5L2, NDEL1, FAM81A, SLC39A13, DGKI, RGS17, PPAT, RNF2, CXCL2, HYAL2, NR2E1,
CACNA1A, SYT11, MAEL, ANKRD7, FBXL13, GDF5, LINGO2, CHRDL1, CDO1, SEC14L4, CHRNB1, TNFRSF9, TTYH3, NPTX1, DOCK2, CPZ, MARS2, RECK, PCBP3, SLC35E1, EYA4, CLCN6, SALL1, OR13C4, LRFN4,
PARN, DPP4, ANK2, PDE4DIP, FAM32A, KLKB1, CLIP2, CREBZF, ACADS, TMCC2, RRN3, PITPNM2, CACNA2D3, ST6GALNAC4, TMEM115, KCNV2, IRAK1, NEUROG2, EMG1, FOXM1, PPIE, ZNF668, CRMP1, TENT5D, UQCRC1,
SETD2, UCHL1, GOT1, ST6GALNAC6, SAP130, FBLN2, SNX8, NEIL2, PGBD4, P2RX1, CPEB1, PNCK, FBXW11, CSTB, THOC6, PDHA1, ADPRS, CBLL2, DTX2, HSF2, RFLNB, SUCLG1, BRPF1, DISC1, AMDHD2,
APEH, IDH3G, HS1BP3, ATP6V0A2, MS4A2, RRAGD, TFPI2, MAPDA, TULP3, RAMP1, CHD1L, APOOL, NALCN, CAMK2A, RABEPK, SMC3, UCK1, STXBP1, STX10, MMS19, TAS2R14, DCAF1, STK25, PIP5K1A, KCNIP1,
DYRK4, VAX1, GPR27, TNFAIP3, SPSB2, QSOX2, ATP6V1B2, CDAN1, VPS33B, EFL1, SS18L2, CPOX, SYN2, RAB33A, CPSF1, RPA3, TEX11, HK1, ENTPD7, IFNA16, ADGRB2, RRP9, TMEM59L, ITPKA, FBXL18,
CDKN1C, ABCA1, PNMA6B, HTRA2, WASHC2A, ARID5A, HDDC2, GATA4, TNKS, LRRC27, NSMCE3, PHF2, WTAP, FADS1, CAMK1, SCMH1, TLCD5, TFE3, ICAM1, FBXL4, FASTKD1, AKAP14, ZSCAN21, RAD18, DPYSL3,
CCDC68, BTBD1, GBX2, ABRA, WASHC2C, FTL, FBXO32, FMNL1, INPP4A, RNASEH2A, TMEM177, PODXL, ATXN2L, SCNM1, SIGLEC9, CLCN5, NUP155, TSEN2, HOXD3, TATDN2, ARL10, ENPEP, CNOT10, PLK3, HRH1,
PPARG, HEMK1, THUMPD3, CHM, TOE1, SLC24A4, TRMT11, CDH13, NFAM1, RPA2, HDAC4, RUFY1, SERPINE1, RNF146, SETX, PRF1, TRIM56, SPG7, TRIP4, NHS, POU4F2, IWS1, RRAGC, PRPF3, USP9Y,
ST8SIA3, EGLN1, IFT38, AGTPBP1, SEC13, IDH3B, PRKD1, TMEM78, PCCA, ACTN2, TEAD4, IGF2BP1, RAF1, PIWIL4, MSLN, PYGO1, CCR6, ODC1, OR5H2, GADD45A, ATP6V0B, GPC6, SSR4, LHFPL2, MITD1,
POLQ, GPR63, MAGEA5P, MOSPD1, ASPHD1, INTS10, TMEM187, SLC17A5, FANCA, FNBP4, KCNT2, PTPMT1, FAM120A, ERICH1, PI4KB, BST1, PRDM11, VTI1A, CYB5R4, OR2A1, ZNF598, FCAR, RUSC2, SIM1, IRF8,
NRN1, TAL1, GPR137, PDZD8, GAS2L1, DENND2A, NCAM1, DMGDH, MMP3, GABRA5, CD200R1, KCNG1, WNK3, MAP1S, GLOD4, POLR3E, RNASEH1, AXIN1, RIPPLY2, SPG21, CDR1, PTX3, PSMB7, DUSP1, TTC5,
PLCL2, CEP135, GLDC, TMEM158, NFKB2, NAV3, LARS2, EAF1, ACTR1B, GDF1, FOXN2, TRIM64, KLF16, AMN1, POLR1A, TMTC1, PQBP1, DLC1, ARNT, CLCN7, SPON2, FAM89A, VPS37A, EXOC1, OXTR,
RNF25, SLA, CYC1, NDN, IMP4, BACH1, LRPPRC, POGLUT2, MAP3K6, TPST1, COCH, MUS81, RSPO3, BFAR, WNK2, PAQR3, CPNE8, GTF3C4, ADCY1, METTL3, ABCC1, OSGEPL1, FGF2, GALNT9, M6PR,
ECD, AKAP3, CCDC136, TNIP3, MAP7D1, AAMP, SMARCA5, WNT2B, SYNJ2, FOSL1, CLOCK, FLNC, PKD1, LRP8, ABL2, WDR54, ZKSCAN5, LAIR1, JUN, YJU2B, CEBPB, SLC10A4, OTP, GLRB, XPNPEP1,
LRCH2, CH25H, SLC4A7, NUP210, GPATCH3, KCTD19, THAP4, LYSMD1, STX1A, APBA2, CNTROB, DDX41, RASA3, CUEDC2, CTSB, AFAP1L1, MOXD1, POLR2D, SENP6, LYRM1, TRPM7, GYPC, SNAPC4, PSMD1, AFG1L,
MTCP1, POLR2A, TUFM, IARS1, TEX264, FGA, LGI2, MAGEB18, ELK1, CCDC77, MTR, LGALS14, MATK, HSD17B14, RBM5, PTCD3, DOK5, HECW1, SULT4A1, IAH1, FMN2, DEFA6, TUBGCP5, SNAP25, ZMYM6,
NAV2, SLC14A1, PRUNE2, GALK2, LRP6, SLC25A35, ZC3H12A, ADAMTSL4, TMEM107, POLR3GL, KIFC3, ELAC2, NSDHL, SPNS1, ZNF488, RAB3C, FPGS, HEATR1, ARL4A, SENP3, SHBG, HYI, ERCC4, POLG, SLC30A4,
NUAK2, FAM124A, GALNT17, TYRL, ESRRA, SETDB2, CDCA7L, PAQR9, GLA, PTPRO, AHI1, ADAMTS9, HERC2, SLIT2, SMARCAL1, NCAPH, LHFPL3, IGF2R, RLF, GAPVD1, C1S, GMPR2, MTG1, FGFRL1, ZNF408,
CLCF1, QRICH1, STARD7, USP9X, PLA2G4A, CCDC3, RAB11FIP5, FBXW12, COXFA4, RASSF8, POLR1B, MIGA2, MSX1, VEGFB, CX3CR1, IPO13, MMACHC, STX1B, LBX2, COX5B, TRAPPC2L, MED18, STK24, NOL8, BMPER,
CKAP5, BNIP3, IKBKG, CAPN7, SOHLH2, AK5, EFEMP2, ATAD3B, KLHL23, BUD31, PLCL1, NID2, PHF23, GRM8, OAF, USP19, SV2A, TBX18, MOGAT2, DZIP1, PCSK1, NAP1L3, FBXO30, STXBP6, PTGES2,
LBR, TAF6L, B4GALT7, NPY6RP, RHOF, PRTG, RTN4, MRM1, ZNF676, GAL, FBXL6, SH2B3, KCNQ3, ACAT2, MYH10, SCLY, CD99L2, TBC1D9B, LRRTM4, SPOCD1, STMN2, YTHDF2, ATG4C, CKAP2L, ATRIP,
MAGI2, CADM2, XYLT1, NHEJ1, OR9G1, WDR74, WDR12, KCNG3, NR4A3, STK40, RAB24, PPIF, QDPR, RAB32, FGD1, CALR3, GDI1, HAS3, HSDL2, FASTKD4, WSB2, TUB, AIFM2, LRRC30, EIF3I,
TRNT1, HES7, UBAC1, SLC9A3, STEAP2, DPF3, TMEM42, RPUSD1, WASF3, NTSR1, PROX1, MED11, VIPR2, KMT5A, ZBTB47, CD320, DDX4, CCDC71, TMEFF2, IGLV10-54, FOXJ2, PTPRD, ADD2, ASB3, NICN1,
FOXD1, CTCFL, GMPPA, KCNE2, PHACTR4, WDR33, MED14, SLC1A6, GOLGA1, AP4E1, PRAME, NKX2-5, GPRC5B, JAKMIP1, PMS1, DRGX, SFXN1, MAP3K2, MTMR14, GUCA2A, GLRX3, NUP214, POMGNT1, AMOTL2, HSFY1,
PRH1, STARD8, AKR1B1, UQCRC2, RETREG2, DZIP1L, TAS2R13, SLC20A1, OR10J1, LHFPL4, SLC71A2, CHRNA9, TIMD4, TMLHE, HERPUD2, ULBP2, CSN1S1, CRTAP, SIRPG, ARMCX4, USP42, CPNE7, RAET1G, ZNF581, PITPNM3,
SF3B5, TSLIG1, EIF4A1, OR5M8, MIGA1, AMMECR1L, TRPC4, GPSM1, HYCC1, TEC, MKRN3, ZBTB43, ST3GAL6, OPLAH, DCLRE1A, DPH2, RAB35, PPP2R2D, FAU, S100PBP, LRRC58, CCBE1, FOXD3, ADAMTS6, HYAL3,
ARL8B, PAPPA, IQCB1, TTLL2, SAMD8, ANAPC1, EARS2, IL32, SLC18A3, NEDD4, DOCK7, ARMC2, CHST10, DEFB104A, HCFC1R1, NFU1, LSM10, NOTCH2, CRK, CCDC26, C1QTNF1, CYB5D1, HINT2, ENTR1, SLAIN1,
HACL2, JPH3, KCNH1, ACIN1, SLC35F1, TP53BP1, IFNA2, ACP6, SLITRK5, NLRP11, DUSP3, KIF3C, ZNF550, CCN3, CNTNAP1, NPBWR1, AGPAT4, CSF3, RASGEF1C, ZNF414, GNG3, DPH3, TRAF7, ADGRL3, SOX14,
OR10J3, PIK3AP1, DYRK3, MDN1, REEP2, CORO2B, ZNF354B, ASL, DEFB123, EPS8, PCGF1, TUBE1, PSTK, HSD3B7, PCOLCE, NDUFAB1, NPTX2, TMEM120B, NDUFB8, MED26, CSRP2, IL18R1, ZNF696, CXCL3, WNT3,
SYN1, TUBGCP2, OR52B4, CLDND1, PRKAA2, ARMCX3, NBPF15, POU4F1, NUDT11, SP140, SRPX, CEP250, TMEM181, GPR162, IL1A, LRRC34, ADAT2, WDFY2, POPDC3, OSTM1, MPP4, ARHGAP17, HEBP1, ZC3H3, SBSN,
WDR6, PDE1C, BEX1, PLAU, IFNA8, DEFB105A, DCT, SORCS2, GPR35, BANP, PLPP3, MYO3A, PPARGC1B, SLC25A11, IQCF1, BAZ1B, ABTB2, PRAMEF11, ANKRD29, MLLT11, MGMT, PDE2A, PHF19, MTHFD1L, RPS7,
JAM2, GRPEL1, PIK3R5, NFKBIA, RACK1, EVC, TRIM7, LCORL, KCTD11, CHRFAM7A, OR51A2, ALOX5AP, IQCE, MTMR9, SCML1, SLC67A2, COL16A1, FCGR2B, STK36, NID1, NIBAN2, MKLN1, OR2G3, DGUOK, XPO6,
EXOSC4, FOXJ3, OGDH, AKAP12, GLRA1, ADAM17, ISCA1, OR6C75, PEX5, RPIA, TCERG1, DEFB128, HMOX1, ALMS1, OR9A4, SUSD1, NR2C2, KRTAP19-7, RAB40A, ZDHHC2, ITSN1, HFM1, KBTBD8, DYNC1H1, OR5D18,
ATF2, RNASEH2C, ALPK2, PI3, NAP1L5, TBX20, VLDLR, COX11, FAM47B, VAT1, STOML2, FANCD2, MAST2, COX7A2L, PAQR5, OXA1L, TPK1, DDX3X, SMPD4, TLN1, HACE1, PDCD6IP, CHRNA7, NSUN5, LONRF3,
CPT1C, GEM, FSTL1, XYLB, NSUN3, SLC8A1, ATP5MC3, SLCO5A1, OTUD1, FAM120AOS, TGFB1I1, RAPGEF1, CHRNE, RPL35, PPP2R3B, MPDU1, KPNA6, RHBDD3, GTF2E1, VKORC1, ENO3, EIF1B, B4GALT5, HHLA2, ZFYVE28,
SLC16A13, COQ10A, NCR2, CASC2, GABRG1, CCN4, PCGF6, BOLL, ZNF343, MORC3, TNFAIP6, NCOR2, PHF7, CLSPN, GABARAPL1, NOVA1, NEK3, TIMM8A, RNF166, TRAIP, OR5B12, LIX1L, CHST14, LETM1, DEFA5,
COPS7A, SDK1, ADAMTS2, ATIC, RAB11B, SEC22C, KLHL32, ABCC4, CD163L1, HECTD3, OR5D16, CENPP, OR4F5, FGF11, RNF19B, OR5T3, GADD45GIP1, S100B, SLCO4A1, OR51A4, ZYG11A, NXF2, ZNF691, TSPAN7, BRSK2,
PAICS, CHN1, MFAP1, MRPS33, ZRANB2, NKX6-1, MAGEB16, CLDN12, DDX47, TYSND1, ADCK1, COQ10B, MYH15, SLC6A6, CXCL1, ZNF511, MGAT1, FRG1, CCT4, MCTP1, TLE1, SLC24A1, CLTA, ZNF346, LRRC3,
HAND1, OR5T1, GLP2R, TBCE, TTC4, HTATIP2, DSEL, NPC1, REV1, DNAH6, NGEF, DNM1L, TBC1D10B, RAB8B, FBLN5, TWIST1, CAMSAP1, HP, DGKQ, SECISBP2, CLN8, TESC, UBR4, UNC50, LIF,
E4F1, CCNQ, HHEX, PPP1R14B, CCDC8, ARHGAP20, OR5H1, PKMYT1, PUM3, CCND2, BNC2, SYT14, PLP1, PRND, UPB1, GATAD2A, STARD3NL, MMP25, HORMAD1, SP4, ODF4, ASGR2, AUP1, PAOX, OR2J1,
SETD1A, PHACTR1, EN2, TNFRSF6B, HRK, SPRY3, FAM106A, PIP4K2A, LIPM, UQCRH, NDUFA7, DEUP1, LRRC57, TMEM165, HSD17B6, RPS6KA2, ATP6V0C, PLEK, KIF27, EIF3CL, DET1, CCL20, BUB1B, EIF2B3, ASXL1,
RNF32, RPGR, NLGN1, SSNA1, FSD1, DKC1, RFC5, SLC25A25, BMP2K, NXF5, AK7, RFPL3S, SLCO2B1, DFFA, ZNF445, RAD23A, LSM11, TSN, PRMT3, RPL13, IPO8, FARSB, NT5DC3, INPP5A, SS18L1,
SERAC1, ZNF589, UTP11, MAST1, SOAT1, HTR1D, RNF144A, DDX3Y, TIMP1, DYNC1LI1, GALNT2, DUSP9, IL12RB2, ZNF692, GSPT2, USP5, ZNF2, ADAM23, ESD, TTC32, BTNL9, TNPO3, HTR2B, RASAL2, ATP6AP2,
PDE4A, NHLRC2, NBPF8, MUTYH, B4GALT6, POFUT4, IQSEC1, FRMD5, CRYZL1, SLC25A15, CCT7, PPP1R3F, PASK, SLC4A2, NUDT2, SLC7A1, PCNX2, CHST3, EPHA4, TBL3, CSF1, EML3, ZNF689, ZNF18, CEBPD,
PCBP1, GRHPR, KRTAP3-1, ARHGEF2, TRAPPC1, TRPC3, KLF13, SLC4A4, CIZ1, INCENP, ICA1L, RIN1, LITAF, TMEM126A, MAGED4B, GBGT1, GNB3, PIM2, QKI, IFRD2, MTX2, CD2, SP7, TNPO2, OGG1,
MOSPD2, OSBPL6, KPNA5, SCN8A, ZNF169, GCC2, MRPL9, GART, MAPKAPK3, FLI1, PPP1R15B, NKX3-2, FEM1A, AHSA2P, BMP8B, RPUSD3, GABRQ, RIN3, MRPL2, OR1J1, NEXN, SMO, ZNF367, TSHZ3, APEX2,
DLD, SLFN11, CDCP1, ARHGEF10, WNT5B, CREB3, TMC7, GTF3C1, PSMB4, GAD1, ISL1, NCAPD2, VSTM1, SOCS1, EMILIN3, ADAM22, TTK, ZYG11B, GAB3, SLC13A1, GPBP1L1, DLG4, GLI2, PHF24, CAMTA2,
KLHL12, FAP, CRBN, ZNF672, RPL31P10, RFTN1, PRRX1, MAPKBP1, PRDM5, APLN, RAC1, THAP2, NKX1-1, CDH4, TAF2, HCFC1, SLC25A20, RFTN2, NRIP3, PRKAR2A, IL6ST, PROK2, ANKZF1, POLR3A, ATP1B2,
VNN1, MICAL1, DHX33, SLC35F3, HDDC3, MTIF2, CITED1, ZNF354A, CLIP1, SLC39A10, OR8H3, ACOT9, FGF5, CCNA1, EFNB2, OR4F3, DYNC2H1, GPKOW, SNTG1, NFXL1, LOXL2, MYPN, FNDC3A, JAM3, ETV1,
BUB1, PHLDA1, RPL10, PIP4P1, SCN10A, SLC41A1, RGMB, KATNA1, QTRT2, ARMC9, BTNL3, LARP6, ZNF621, RELB, ANPEP, FAM3A, CALU, GPC1, NME6, RBM26, MRPL39, NEFL, POP7, TMBIM1, ZZZ3,
BCKDK, BCAT1, OR6N1, SPOCK1, DDR2, TCEAL9, SPATA12, TRIM11, VBP1, PDSS1, MMP1, RWDD1, FLG, CISD1, TNIP1, CDK5RAP1, KLHL33, PLCG2, VPS28, NT5C1B, TAS2R50, LRRC36, TNFAIP2, MAP3K7, ITGB1BP1,
P3H1, VGLL3, CEP72, NGDN, PGLYRP2, RTL9, S100G, PJVK, GBA2, PPRC1, COPS7B, STX11, FOXG1, FNDC7, TUT7, UXT, CRAMP1, GNAL, NPR2, ZNF271P, PTPDC1, CSPG4, PPP1R15A, OR51M1, COL6A2,
GLIS3, RND3, RXFP3, MTHFD2L, CLASP1, TMEM71, AGMAT, RAD51AP1, SIN3B, SOCS5, APRT, ARNT2, MYSM1, TRAF2, WFDC13, KIAA1191, OR2C3, KLHL29, PCDHB5, NOM1, SHARPIN, ULBP1, HTR3D, KLHL15, UIMC1,
DNAJC8, GNE, ATXN7, ST7L, PRKAB1, PSAP, VASH1, SLC22A4, OR6Q1, RSPO2, MCPH1, CD1A, SUV39H1, ADRB3, UCP1, RC3H2, HAVCR1, INSIG1, ACSL4, LPIN1, DACT1, TRPT1, OVCH1, ITGA4, MDH1,
FAM78A, CLEC16A, CAPRIN2, ZMYND19, ZCCHC4, CDC20B, CAMK4, UBE2F, GOLGA4, PTGES, AK3, NRBF2, HSD17B7, FAHD2B, RNF126, GTF2F2, TOP1MT, TRIML1, LAGE3, PRMT5, HERC4, CCL3, QARS, CDCA3, MIER3,
ZNF484, OIT3, CEP63, HOXA7, ZDHHC7, OASL, PPM1M, SHPRH, EIF2S1, YWHAG, NPAS3, TMEFF1, USP37, UGCG, FOXB1, PRLHR, PRL, MRRF, PARP3, LRRC55, TRO, CIB1, RBM15B, ADGRE2, TBC1D25,
IPPK, MCOLN2, ECHDC1, KRT33B, YARS1, MASTL, TNIP2, NFATC2IP, OR5B17, TTC31, OR10K2, HEATR5A, ORAI2, KLHL7, RMND5B, CHCHD3, ST3GAL3, PSMD14, ZNF655, PPP1R8, CNOT3, FCN3, MAML1, NIPA1, DNAJC13,
GPC5, TTC7B, RFK, GPX1, TIPIN, PHGDH, SCYL1, ZBTB24, LHX2, IGF2BP3, FAHD2A, KRABD2, WNT16, GRK4, AEBP2, TAS2R10, HSPB9, LRRC10, BTNL8, NDUFS4, ECPAS, AAK1, NIPA2, COX6B2, CCDC138,
ADGRE5, ANKRD39, SPRY2, SACM1L, SGTB, NAB1, PAPPA2, TAGLN, MYLK, ZNF32, YEATS4, PDZD4, ITPA, LENEP, TRIP6, ADAM7, DUSP5, DMXL2, TPI1, FANCG, IFT54, WDR19, KATNB1, PGM3, ZDHHC6,
PHF6, DYRK2, AUH, GSK3B, TCP1, RNGTT, CUL4A, ITGB3BP, RMND1, GAL3ST3, TTC9C, MRPS30, QRSL1, TMEM43, BRSK1, PRAMEF10, TCHH, BPY2, LAT, CCDC86, MZF1, EGR2, BICD1, LARS1, FBXO27,
RNF145, SLC2A2, DONSON, SPAG7, SEPTIN14, HSPH1, ECM2, MRPS11, SOBP, KDELR2, DIAPH3, NUDC, NUP188, TFG, FSCN1, TDRKH, IGLV2-11, SUGT1, SPATA4, SMARCA1, PLOD3, SIGLEC6, OAZ2, RNF217, OR8U1,
SEMA6B, PPIL6, GTPBP8, ASAH2, VPS26A, TPP1, LRRC8E, ZKSCAN2, KRT33A, ZFAND2A, ITPR3, SIRT1, SEPTIN10, CCDC88A, UBE2D4, ATP5PO, TMEM120A, CEP170, ERCC6L, KYAT1, GTF3C3, GPR45, STIL, CDCA5, KLC2,
ENOX1, ABCB8, MRPL51, CDCP2, OR4K13, ZNF572, RANBP2, APH1B, GBE1, PARD3B, TTLL4, GSPT1, CMTM3, TBC1D14, NIF3L1, TRIM41, SYNPR, MAF1, GATAD1, OR1C1, NANOG, DEF8, AQP7, G3BP1, LIN9,
IL22, TTC28, ATP5PF, SMR3B, ZNF462, RFX3, CHRAC1, IER2, OR1S2, C1RL, DBF4B, SPINK1, RAD51, DCUN1D2, RORA, SPSB1, SPIRE2, ATP2B2, CCPG1, ICAM4, VGF, TUT1, IVNS1ABP, GNAZ, CEP57,
BRI3BP, PTK2, FBXW8, AMELY, DEFB130A, CCNJ, ARHGAP11A, KLF14, OR5K1, TTPA, SPART, TRPC1, RABGEF1, MCOLN3, XPO1, NECTIN3, UBR1, KLF7, KCNMA1, POLRMT, NKTR, EPS15, ISL2, SLC3A1, BLM,
ZNF71, MUC7, ZNF683, MAP1A, CPNE1, LDHB, GBP5, GEMIN6, ARPC5, LYZL1, POU1F1, SLC25A30, DHRS7C, ZSCAN4, PLB1, MRPS26, SUPT16H, ATP8B2, ZBTB11, BEST1, SDHB, LRIT1, NDUFA3, DOCK4, SAG,
UBE2I, MIX23, MRPL41, TAF5, ZNF211, PDE6G, MARK1, RPL36A, HMBOX1, TNFRSF10A, ADAM21, BTG3, MS4A4A, TSGA13, STRAP, TG, ALDH1B1, ITK, PHF3, FGF18, ABCB10, PHKG2, LAMC1, EXOSC8, TAF1A,
LIPT1, NUMBL, GNAI2

Low expression (1315):
SRA1 GNPTAB CTNND1 DHTKD1 ZFYVE26 NF2 RCC2 YWHAZ HP1BP3 KMT5B ECE1 YWHAB LANCL1 ATF6 DSTN ATPAF2 APAF1 TMEM109 UBR5 MINDY1 WWP2 EIF4EBP3 LMBRD1 GRAMD2B BTG1
GPR101 MACROH2A1 CDK2AP2 SEL1L KTN1 GLRA2 CIRBP KLHDC3 WWP1 ORMDL2 CSNK1D JUP RNF13 RBM43 CTSH GMDS USP15 ARF6 IFT88 EBAG9 MTMR1 RPN2 CCDC89 CCNG2 MAN1A2
SLC30A9 ENY2 AP1G1 ADIPOQ TMED3 SLC35H1 PIGT NIPSNAP3A MBOAT1 REEP5 NAGA DHX34 NDUFC2 GAP43 CYB561 ZNF77 DKKL1 ARF3 OR51L1 LRRC1 IKZF4 IFT80 HSPB1 PIP4K2C ZNF263
TRAPPC5 F2RL1 KCTD1 RNF19A SKIC8 SCRN2 SRD5A2 ATP2A2 TRAFD1 TMEM9B TMED10 ZSWIM1 H2BC5 OTUB2 SP1 SLC20A2 UBE3B SENP2 MACO1 PSENEN NSF RETREG3 CLSTN1 SLC44A1 CPNE3
TLE3 STAM2 REEP3 BTBD3 POP4 CRNKL1 NCOA3 EXOC7 SCAMP2 STX17 BTBD9 PLEKHF2 TTC22 TYK2 CLPTM1 ANK3 FBXO9 NXNL1 GPATCH1 GDI2 SPINT2 OXGR1 IRX3 TMEM14A CCT8L2
SCYL2 EIF4G3 ARFGEF1 PIK3R1 ANKRD37 DEPDC4 KRT2 ARFIP1 TSSK1B PTTG1IP ANKS1A GSTZ1 CRELD2 FOXJ1 FBXO3 YTHDC1 ARHGEF12 EMX1 MC4R DYNLL2 RNF141 APPL2 ZFP36L1 LIMK2 LEMD3
TLE5 ABT1 SYMPK KRT10 RCAN3 CBR4 SERINC3 TBL1XR1 CTDSP2 COG4 LNPEP NEDD1 ZFAND6 SP2 PNMT ATP23 SUPT4H1 ASCL3 FARS2 CSNK1G3 HCFC2 MNDA SPTLC2 H1-8 CLIC6
PSEN1 CCDC57 PIH1D2 RRBP1 PAIP2 COX6C GALNT7 TFAP2A RPN1 CBX8 PPIL2 SUMO4 UNG NFIC PDCD10 BRWD1 PACSIN2 HMGN2 SLC39A9 RNPEP CARD8 TMTC3 SLC7A9 YIPF4 STAP2
NUDT3 ALG12 BCAS3 MFAP3 SLC25A17 ACTL6A ABHD13 KCTD9 MCCC2 OR5D13 STOM TBCC CSNK1A1L AGGF1 DAZAP2 RARG LSM14A CLEC2A AKT2 SLC43A2 NR1H2 SLC25A10 SENP1 FFAR1 OR4N2
ITM2B KDELR1 PAAF1 RRM2B TCEA2 ALKBH2 MBD4 SMARCD2 DCP2 MCRS1 BPTF SNX11 GRB2 RNF121 GLG1 RB1 ITGB7 DMXL1 CILK1 TMT1A AVIL TRPM4 OR1J4 TEAD3 PRKAR1A
THAP6 PPM1D TLR5 STAU2 SLC61A1 ATP2C1 TSPAN13 KAAG1 CTTN ZMYND8 UBE4A CCDC9 SDF2 OAZ1 RAB25 TMTC2 RABGAP1L LRRC46 HBE1 PKP4 LRP5 RCHY1 SPATA8 MIA2 COPS5
G6PC3 MON2 SMC4 PNPO ATP1A1 ERRFI1 SYS1 SHROOM3 KIAA0040 VASP PIAS1 CCNI PIK3CB DCXR FAH ZNF345 EVPL KLF9 OSBPL10 OR8S1 ITFG1 FYTTD1 PUS7L AMFR SAR1B
VPS13B OXR1 PRKD2 IQGAP3 DCUN1D1 CTDSPL HSD17B8 ZNF554 TMEM25 GARIN6 EPS8L2 UNC93B1 DPYS YTHDF3 PSMF1 SYNE2 SMARCC2 VAMP8 EIF4G2 PHC3 SOST DUSP26 IFT52 CDK5RAP3 TRAPPC6B
TSLIG3C RIPK4 DHX36 CAPNS1 GPS1 ZSCAN10 SYF2 COPS4 VEZT CALM1 MPZL2 LIN7C USP30 RAP1GDS1 LDAF1 ROGDI TAPBPL EMP2 PRRX2 UPF2 LMBR1L RNASE1 RCN2 ID3 SIDT2
NECTIN1 ZNF480 CDC42SE2 NKX2-8 KREMEN1 ACTRT1 CDH15 WDR53 TMEM50B ETV7 DHX58 ATP2B1 ARHGEF5 PPM1A BLCAP PJA2 ARHGEF11 FAM111A DDX5 EPHB3 TMEM63B RPRM ZNF180 CNGA1 MIF
ARPC3 CAPZB GCLC TMCC1 PROZ MEF2D CDS1 TSG101 PAF1 MRPL14 ZFAND1 POLR2K PRRC1 LRP10 USP26 ENTPD6 RAP2B TEKTL1 ZNF652 KCTD10 CD300LB NFYB HNRNPA0 SOS2 DEF6
HBP1 FOXA3 ZNF140 RAB2A CD2AP IFNW1 SLC44A2 MED16 VASN IFT172 GSX1 AMACR GRAMD1C ACOX1 STK38 PLEKHA6 PCDH8 HES1 HRH4 FAM111B ELP4 ABCD3 CRYBB2 MARCHF6 RTN2
IMMP1L GIN1 SLC12A2 TAF15 HELZ INPP4B KRT12 CHMP6 SPCS2 P4HB MED13L CREBBP TBC1D22A BGLAP TBC1D22B IKZF2 HSPB3 ZDHHC20 DUSP2 MBTD1 MARCKSL1 RASA1 SDC4 OR6A2 GTF2A1
TRADD ZC3HAV1L SIX4 ACAD9 SLC33A1 MYO5B CD93 FBXW7 NDUFB1 INTS4 NUMA1 IRF6 SLC16A14 WDR37 FAM3B WEE1 CORO1B PCGF3 TM4SF5 PPP1R1B TSPAN31 PTPN13 GPR132 CNR2 SEC61A1
S100A14 SH2D3A HTR3B GALNT3 TOB1 ZSCAN2 THBS3 DNAJB11 ZNF148 ZNF143 DNAL4 CMTM4 DIXDC1 RIC3 TSPAN1 ZNF428 RAB22A SPINT1 OR1B1 FNBP1L HSD11B2 GNAI3 PPP3CA SPAG1 RSF1
SEC22A PAFAH1B3 ADAM2 PCDHB10 HDAC5 PLXNB2 CARD9 NBN ABCC10 ASXL2 CD69 ACVR1B FKBP5 MARVELD3 TCP11L2 AP3B1 IGSF3 PAQR6 SDF4 UCP2 PIGX CEP70 PON2 OR2M1P OR8K5
MPZL3 CBLN1 RGL2 XPA DNAJC5 MAGI3 CANT1 COMMD2 TDG COPB2 EPHX1 CHCHD7 HBZ PURA OR52E8 TRIOBP WDR73 SOX4 OR52J3 RAG1 SLC22A9 SUPT5H BAAT NR4A2 IGLV11-55
MARCHF7 MORN2 EPC1 MBD6 HBM LYSMD3 ACOT8 POLR3H C5AR1 IL9 ABHD12 PTGES3 PRKCH SORL1 CCDC47 CLEC1A SERTAD1 MAPK14 SMAD4 F10 ARHGAP27 GRB7 MYORG ARFIP2 ZNF432
COIL ARHGDIB CDH1 SLC39A11 MESD CD3E ASCC2 SNX16 DUSP18 NCBP2 SGPL1 RAI1 PAGE2 VRK2 VANGL1 GPR151 ALG8 RASA2 UBL4B ITGB5 FBXO34 MYLIP SYNJ2BP TNS2 CHD6
ZNF627 CLRN1 ARMC8 ACVR2A PTGFRN NUDT9 XYLT2 ST14 CREG1 PSMA4 SFN HERPUD1 CDC42EP5 FNTB PCDH1 PIGZ FUCA1 LIPH ZNF19 CTNNA1 DGCR2 SEPTIN9 CDC42BPG FUT1 RAB17
G6PD FKBP3 HSP90AB1 HEBP2 AKT1 HADHB PRSS8 EP300 RPS6KB2 PPM1L PRPF18 KLK2 CYB561D1 CDK5R1 COMMD9 TMCO1 IRX5 TAPBP ATXN10 TOP1 H2BC8 CCDC97 TRIM45 CASP3 SPAST
MTDH CLIC3 FCGRT MUSTN1 BBS2 MGST2 LLGL2 MEFV MAP2K5 KRTAP20-2 DTNBP1 PIGW F2 YPEL5 ACTR10 TOM1L2 KCTD21 CD5 CRYBG1 INHBC PFDN1 ZC3H7B CASC3 CD3G IFT81
AFTPH ATP13A2 TASP1 ASB7 PIN1 SEPTIN12 RECQL5 ASH2L ETV3 TMEM131L DSCR10 CHRNA10 UBE2W MGP PIK3R3 MX2 ANKRD46 ANKRD22 MYO1D GYPA TJP2 GOLPH3 DBT SCARA3 KIN
RNF20 IGLV7-46 MB ARHGAP30 FAM50B ASPSCR1 SPATS2 TNFRSF13C TCTN1 FGD4 SKIL PABPC3 EXOC2 ACTN3 FEM1B SEPTIN8 TMEM97 LIN7B VAMP5 PPP2R5E MMUT UBE2Q2 LONP2 PDCL2 ZNF875
LDLRAP1 LARGE2 ARHGAP12 DDOST VRK3 SRP54 RAB3D CD9 DIP2B SAP30L ATXN1 IRAK4 TMEM81 RHOC DOCK6 IREB2 TMPO EIF4G1 DOK4 RSBN1 CHGA AP2M1 IFT74 VPS13D KCNJ12
SPOP CHAD DUSP13B ALDH4A1 PARK7 RAB11FIP1 RALBP1 SCAPER CD151 OTOP3 COMT TNFAIP1 CLDN7 TACSTD2 TIMELESS LRIG3 OR8K1 MSMB CCL22 ZNF547 HMOX2 KRT7 PTPN6 TOB2 ZNF530
PSPC1 FOXRED2 ACY1 PLAAT4 MYO9A PRRG2 EIF4A2 ZNF26 PDLIM2 ITPKC MCCC1 PPY2P PIGM YY1 PDCD4 PPP1CC TRIM59 HOXC11 CLCN3 CCDC43 SERPINA7 IL17RC ATR OR4K17 RNF133
TM9SF3 CYP27B1 DTWD2 OR9Q1 FRAT1 ATXN3 KCNK6 SAP18 KRT19 YAF2 CMTM2 HIPK1 PRLH ZKSCAN4 KITLG RER1 NEDD9 AP2S1 DHRS7B CDC42 MRPS14 ARIH1 PTEN CSDE1 TLR2
PABPC1 PARL MYH14 OR8I2 TSC22D3 COX6A2 MFN1 DSP TARDBP SLC35B2 FLVCR2 NFIB CTNNBIP1 H2AC1 SLC1A5 KRT15 IL2 FSIP2 SVOPL AZIN1 DDX42 KRAS NEK8 ITGB2 PRNT
NOL3 GGNBP2 PDHA2 TXNDC16 MYL6 CHURC1 DHRS1 ACBD7 CDC23 PAX9 SERINC5 KLC3 GJB4 USP6NL CLDN2 BRAP CNOT12 PGGT1B PSMD12 TMBIM4 FGG SPACA4 NKIRAS2 RNF152 CXCL12
MAT2B TP53RK ZHX3 SSBP2 LIPA RBL1 SEC11C CLTC TACR2 RAPGEFL1 KIF3A EEFSEC WNT2 USP41P SCNN1A GSTO2 NLK PKP3 EXPH5 EGLN2 ZCCHC8 USP18 RIPOR1 AQP2 SDSL
PGRMC2 ALG3 ZNF222 PPL SERPINA1 NXPH4 MAGEF1 RAB40B B3GNT8 LIG1 GHRL TMEM59 RAB10 APPBP2 OSBPL7 REPS2 YIPF3 FRMD4B MTMR11 ELL3 GFRA2 RPL30 SMC2 GPR78 ALX1
STRA8 MYBPC1 CDKAL1 GARIN3 PYCARD AGBL5 VAPB UBE2Z PDE7A FCN2 MYO6 KIF7 LY6E MAPK11 ARID4A CREB1 CEMP1 RCOR1 CCDC14 NPAS1 ZFP36 ZCCHC10 IL1RN MPND MAP3K13
EAPP SPRY1 KRT79 F5 CIB3 SERTAD3 CHST5 PRKCD MRPL3 CORIN BTBD10 ZNF740 ZNF155 TICAM2 ASB8 SYTL1 BMP4 NCSTN OTUD6B ECT2 GABARAPL2 CHMP4C ZNF395 MSH3 OR2F2
ZNF423 VCPIP1 CSMD3 CRIP2 MXRA8 ZNF396 CALCOCO2 FLOT2 UBR2 TTC27 CES2 CCND1 GPX2 LMNB1 MMP13 PIK3CA NFE2L1 FBXO42 C1QTNF6 NRSN1 MED20 SLC44A3 MAP3K5 SYT7 METAP2
RAB11FIP4 DICER1 OR52R1 MRPS10 BCAT2 TESK2 WFDC9 PSMB10 MDFI ZNF224 TP53I11 OR7G3 PDE5A DNAJC10 RNASE7 PCBD2 VIRMA RAB5B FAM9A GADD45B FSIP1 RPAP3 GPHN P2RY2 ALG2
WDR18 ACOXL OAS1 DLG3 WDR87 GUCY1B1 SREBF1 TGM5 ZMAT4 RAB4B PDE8B SLC17A8 TEF PPP2R5A DSG1 RAB43 NPHP4 BNIP3L DNAJC19 ASB12 TMEM79 MMP7 MYF6 LCP1 ZNF227
CEL CRYGD BZW2 ZNF217 ARL1 TPCN2 HOOK2 NEBL STARD5 FOXA1 RNASEL ZNF524 CRISP3 PCTP TBC1D2B VPS39 RASSF7 STXBP3 TMEM50A ARMC7 RPS6KA5 DHX40 ZNF410 STX6 LIG3
CST4 CLDN8 CYB5R2 XRN1 CSRP1 CLU TST OR4S2 TPPP TPD52 PRKCZ KLHDC2 STAU1 ADAMTS20 TUBAL3 PIGS MAT1A CLN6 RARA TRIM54 ZCRB1 SACK1F MKKS UFC1 MYO1A
CPE CLEC5A PBXIP1 KRTAP23-1 ARVCF PTAFR ERBB2 DNHD1 PALMD KRT1 EIF2B5 PODNL1 DNAJC14 STARD3 MST1R SNX5 IDI2 ST6GALNAC2 CAPS ZNF559 CDK3 CLEC7A HLCS NUDT12 CRABP2
P4HA2 ZNF177 CFAP92 SPTLC3 MAPK10 ZNF133 TMEM63C SASH1 ACSM1 CRH KCNJ10 SDF2L1 GUCA1B CLEC1B NOD2 PSMD13 RETSAT CSTF3 NRG4 TMEM184B PLXNB1 MBNL1 MRPS18A SMAD6 EFS
BTBD8 NGFR LRRC59 CBX2 CEP290 CABP7 NDUFA12 PLEKHG6 PBLD MBD3 VWA2 PDE6C TPH2 PIP CCNYL1 BAZ2B OR52A5 TCP10L TRIAP1 ZFYVE16 SLC7A13 UPK2 CARD14 SLC13A3 SELENBP1
CACNB3 SLITRK6 PLEKHA4 GGH CTF1 CBX7 SLC35B1 LRATD1 TMPRSS6 AADAC PDIK1L METTL4 ELMO3 SIAH2 ABCA12 FA2H TM7SF3 NBPF3 ID4 TNFSF10 CCDC112 RERG NEUROD6 DAPP1 OR2A7
TMEM80 PSMA3 SNX4 LRRC56 EMID1 TEX2 PHEX RANBP9 CELSR1 ATP2C2 SCYL3 EDN1 SERPINA3 TTLL6 SELENOW HAP1 BPNT2 MMP9 CYP4X1 NAALADL2 AIP SPNS2 G6PC1 KRT17 SORBS1
UNC5B MON1B LXN CST6 AZGP1 MRPS28 TRPV4 SLC30A6 TAT PAK4 CFL1 ACE KRT86 FBXO16 CST9L IFITM1 OTOR PRSS35 FAM8A1 NRBP2 ZNF641 FADD CREB3L4 ATP13A4 FBXL12
ZNF703 INHBB LYPLA2 SHROOM2 KLHL8 GPR143 GATA3 CYP4B1 LIN7A OR4C11 XBP1 HDGF ESR1 GBP2 AKR1C4 SLC15A1 BRF2 ALDH3B2 RND1 NETO1 SECTM1 SNX17 ZNF467 LY75 TGM1
SCG3 KRTAP13-2 OR2M4 COPZ2 AGR2 PSCA ARHGAP24 RORC TMPRSS2 KRTAP9-3 NRK CSF1R MAST4 GGT6 AGR3 STS RHOH AGL S100P DTX1 POF1B VTCN1 ZNF491 HEPH CCL28
TGFBR1 MYEOV HSD17B2 CSAD VEPH1 TEX13B CFAP53 NCALD TMPRSS4 GUCY1A1 KRT23 ALDH3A1 EPGN CALML5 SLC43A3

Set: MDAMB436
